SEL1L (Homo sapiens): relations recorded in curated interaction databases

SEL1L interacts with ACP5 (BioGRID) [PMID 27432908]; AMFR (BioGRID) [PMID 26424800]; AMIGO3 (IntAct/BioGRID) [PMID 28514442, 33961781]; ASIC4 (BioGRID) [PMID 33961781]; AUP1 (IntAct/DIP/BioGRID) [PMID 18711132, 21857022, 22119785, 28827405]; AURKB (BioGRID) [PMID 31586073]; B3GNT2 (BioGRID) [PMID 33961781]; B4GALT3 (BioGRID) [PMID 33961781]; BRICD5 (BioGRID) [PMID 33961781]; BSG (BioGRID) [PMID 23097496]; C1QA (BioGRID) [PMID 33961781]; C1orf54 (BioGRID) [PMID 33961781]; C4BPB (BioGRID) [PMID 33961781]; C9orf78 (BioGRID) [PMID 35241646]; CALR3 (BioGRID) [PMID 31056421, 34079125]; CALU (BioGRID) [PMID 34079125]; CBLN4 (BioGRID) [PMID 33961781]; CCDC6 (BioGRID) [PMID 32062451]; CD48 (BioGRID) [PMID 33961781]; CFTR (IntAct) [PMID 26618866]; CHST12 (IntAct/BioGRID) [PMID 28514442, 33961781]; CHST8 (BioGRID) [PMID 33961781]; CLEC2B (BioGRID) [PMID 33961781]; CLN5 (BioGRID) [PMID 23464991]; CNPY3 (BioGRID) [PMID 36966971].
SEL1L interacts with CNR2 (IntAct/BioGRID) [PMID 31616248]; CPA5 (IntAct/BioGRID) [PMID 28514442, 33961781]; CTSB (BioGRID) [PMID 34709727]; CTSS (BioGRID) [PMID 34709727]; DEFB121 (BioGRID) [PMID 33961781]; DERL1 (BioGRID) [PMID 16186509, 23867461]; DERL2 (IntAct/BioGRID) [PMID 16186509, 22119785, 23867461, 24366871, 36045259]; DNASE1L1 (BioGRID) [PMID 33961781]; DPEP2 (BioGRID) [PMID 33961781]; EDEM1 (BioGRID) [PMID 19524542, 21632540, 24910992, 32423001, 33671632]; EDEM2 (BioGRID) [PMID 24910992]; EDEM3 (BioGRID) [PMID 24910992, 28366632]; EGFR (IntAct/BioGRID) [PMID 23956138, 35384245]; EGLN3 (IntAct/BioGRID) [PMID 26972000]; EPHA10 (IntAct/BioGRID) [PMID 35384245]; ERLEC1 (IntAct/BioGRID) [PMID 18264092, 22119785, 23356641, 29496332]; ERN1 (IntAct/DIP/BioGRID) [PMID 19135427, 26551274]; ESR1 (IntAct/BioGRID) [PMID 31527615]; ESR2 (BioGRID) [PMID 29509190]; FAF2 (IntAct/DIP/BioGRID) [PMID 18711132, 22119785]; FAM8A1 (IntAct/BioGRID) [PMID 22119785, 28827405]; FBXO6 (BioGRID) [PMID 22268729, 32409323]; FLOT1 (BioGRID) [PMID 22939629]; FOXRED2 (IntAct/DIP/BioGRID) [PMID 19706418, 22119785, 28514442, 33961781]; FUT8 (BioGRID) [PMID 33961781].
SEL1L interacts with GABRA1 (BioGRID) [PMID 36030824]; GPHA2 (BioGRID) [PMID 33961781]; GXYLT1 (BioGRID) [PMID 33961781]; HERPUD1 (IntAct/BioGRID) [PMID 28827405]; HEY1 (BioGRID) [PMID 24366871]; HEY2 (BioGRID) [PMID 24366871]; HLA-DRA (BioGRID) [PMID 33961781]; HNF1A (BIND) [PMID 14988562]; HNF4A (BIND) [PMID 14988562]; HSCB (IntAct/BioGRID) [PMID 28380382]; HSP90B1 (IntAct/BioGRID) [PMID 26496610]; HSPA5 (DIP/BioGRID) [PMID 26551274, 27030672]; HYOU1 (BioGRID) [PMID 26344197, 27030672]; IDS (BioGRID) [PMID 33961781]; IGF1R (IntAct/BioGRID) [PMID 35384245]; IGFALS (BioGRID) [PMID 33961781]; IGHM (BioGRID) [PMID 18314878, 19204006]; INSR (IntAct/BioGRID) [PMID 35384245]; ISLR (BioGRID) [PMID 33961781]; ITGA5 (BioGRID) [PMID 24324549]; ITGB1 (BioGRID) [PMID 24324549]; ITGB4 (BioGRID) [PMID 24324549]; KCNK3 (IntAct) [PMID 36012204]; KIF14 (BioGRID) [PMID 31586073]; KIF20A (BioGRID) [PMID 31586073].
SEL1L interacts with KLK5 (BioGRID) [PMID 33961781]; KLRC3 (BioGRID) [PMID 33961781]; KLRK1 (BioGRID) [PMID 33961781]; KRT8 (BioGRID) [PMID 36045259]; LIPK (BioGRID) [PMID 33961781]; LMBR1L (BioGRID) [PMID 31073040]; LOXL2 (BioGRID) [PMID 31409639]; LRRC59 (BioGRID) [PMID 34079125]; LYZL2 (BioGRID) [PMID 33961781]; MAPT (IntAct) [PMID 35063084]; METTL3 (IntAct/BioGRID) [PMID 26496610]; MRPL12 (BioGRID) [PMID 33961781]; MYH9 (BioGRID) [PMID 22939629]; NAAA (BioGRID) [PMID 33961781]; NPC1 (BioGRID) [PMID 33144569]; NTRK1 (BioGRID) [PMID 25921289]; NTRK3 (IntAct/BioGRID) [PMID 35384245]; NXPH1 (BioGRID) [PMID 33961781]; NYX (BioGRID) [PMID 33961781]; OS9 (IntAct/DIP/BioGRID) [PMID 18264092, 18502753, 18711132, 19084021, 19346256, 21454652 and 9 more]; P2RY6 (IntAct/BioGRID) [PMID 30833792]; PCM1 (BioGRID) [PMID 32062451]; PDIA4 (BioGRID) [PMID 34079125]; PLD6 (BioGRID) [PMID 35007762]; PLPPR2 (BioGRID) [PMID 33961781].
SEL1L interacts with PSG8 (IntAct/BioGRID) [PMID 28514442, 33961781]; PTPRE (BioGRID) [PMID 27432908]; PTPRO (BioGRID) [PMID 27432908, 28675297]; RET (BioGRID) [PMID 32062451]; RNF4 (BioGRID) [PMID 29180619]; RPL6 (BioGRID) [PMID 21988832]; RPN1 (BioGRID) [PMID 19706418]; RXYLT1 (IntAct/BioGRID) [PMID 28514442, 33961781]; SARAF (BioGRID) [PMID 18502753]; SEC61B (BioGRID) [PMID 34079125]; SHH (BioGRID) [PMID 24366871]; SLAMF1 (IntAct/BioGRID) [PMID 28514442]; SLC16A11 (IntAct) [PMID 28666119]; SMPD1 (IntAct/BioGRID) [PMID 28514442, 33961781]; SPAG11A (BioGRID) [PMID 33961781]; SPRING1 (BioGRID) [PMID 33961781]; SYNE3 (BioGRID) [PMID 34079125]; SYNJ2BP (BioGRID) [PMID 22939629]; SYVN1 (IntAct/BioGRID) [PMID 16186509, 18264092, 18502753, 18711132, 21454652, 21903092 and 12 more]; TCTN1 (IntAct/BioGRID) [PMID 26638075]; TGOLN2 (BioGRID) [PMID 35696571]; TIMP3 (BioGRID) [PMID 33961781]; TMEM106B (BioGRID) [PMID 33545068]; TMEM129 (BioGRID) [PMID 24807418]; TNFRSF1A (IntAct) [PMID 14743216].
SEL1L interacts with TP53 (BioGRID) [PMID 32807901]; TPSB2 (IntAct/BioGRID) [PMID 28514442, 33961781]; TRA (BioGRID) [PMID 18314878]; TRAV20 (BioGRID) [PMID 33961781]; TRIM25 (BioGRID) [PMID 29117863]; TRIM67 (BioGRID) [PMID 36215168]; UBE2J1 (IntAct/DIP/BioGRID) [PMID 18711132, 22119785, 28827405]; UBXN4 (BioGRID) [PMID 18711132]; UNC93B1 (IntAct/BioGRID) [PMID 21903422, 30833792]; USP15 (IntAct) [PMID 31477895]; USP19 (BioGRID) [PMID 24356957]; VAPA (BioGRID) [PMID 34079125]; VCP (BioGRID) [PMID 29599191]; VIRMA (BioGRID) [PMID 29507755]; VLDLR (BioGRID) [PMID 29371607]; ZPBP2 (IntAct/BioGRID) [PMID 28514442, 33961781]; ZRANB1 (BioGRID) [PMID 35944360].
SEL1L is in a complex with AUP1 (CORUM) [PMID 18711132, 28411238]; BSG (CORUM) [PMID 28411238]; DERL1 (CORUM) [PMID 16186509]; DERL2 (CORUM) [PMID 16186509, 28411238]; ERLEC1 (CORUM) [PMID 28411238]; ERLIN2 (CORUM) [PMID 28411238]; FAF2 (CORUM) [PMID 18711132, 28411238]; FAM8A1 (CORUM) [PMID 28411238]; HSP90B1 (CORUM) [PMID 28411238]; HSPA5 (CORUM) [PMID 28411238]; OS9 (CORUM) [PMID 18711132, 28411238]; SELENOS (CORUM) [PMID 16186509]; SYVN1 (CORUM) [PMID 16186509, 28411238]; UBE2J1 (CORUM) [PMID 18711132, 28411238]; VCP (CORUM) [PMID 16186509].